Organism: Rattus norvegicus
Source: Gene Ontology annotations
Aspect: molecular function
Evidence codes: IBA biological aspect of ancestor; IEA electronic annotation; ISO sequence orthology; ISS sequence or structural similarity

Genes annotated directly (11):
- Mtch2 (mitochondrial carrier 2): enables, IEA; ISO
- Emc10: contributes to, ISS; IBA; ISO
- Oxa1l: enables, IEA; IBA; ISO
- Mtch1 (mitochondrial carrier 1): enables, ISO
- Emc4: contributes to, IEA; ISO
- Emc6: contributes to, IBA; ISO
- Timm22: enables, IEA; ISO
- Emc1: contributes to, ISO
- Mmgt2: contributes to, IBA
- Emc7: contributes to, IEA; ISO
- Cox18 (cytochrome c oxidase assembly factor COX18): enables, IEA; IBA; ISO

Genes annotated directly: contributes to, ISS; IBA; IEA; ISO (5):
- Emc2
- Emc3
- Emc8
- Emc9
- Mmgt1

GO term: membrane insertase activity
Binds transmembrane domain-containing proteins and mediates their integration into a membrane.
Identifier: GO:0032977
Parent terms: is a protein carrier activity
